Organism: Rattus norvegicus
Source: Alliance of Genome Resources disease annotations
Evidence codes: IEA electronic annotation

Associated genes (2):
- Rrm2b (ribonucleotide reductase regulatory TP53 inducible subunit M2B): implicated via orthology, IEA based on RRM2B (Hsa)
- Twnk (twinkle mtDNA helicase): implicated via orthology, IEA based on mtDNA-helicase (Dme)

Disease: autosomal dominant progressive external ophthalmoplegia with mitochondrial DNA deletions 5
A chronic progressive external ophthalmoplegia that has material basis in heterozygous mutation in the RRM2B gene on chromosome 8q22.3.
Identifier: DOID:0111518
Synonyms: autosomal dominant progressive external ophthalmoplegia 5; PEOA5
Parent terms: is a autosomal dominant disease; is a chronic progressive external ophthalmoplegia
